Organism: Homo sapiens
Source: Enrichr library Jensen DISEASES
Set type: genes associated with a disease
Resource: http://diseases.jensenlab.org/

Genes (12):
ACADVL, ADK, AHCY, ALDOB, CBS, CTH, FTCD, GNMT, MAT1A, MAT2A, MPV17, SLC25A13

Gene list: Hypermethioninemia
